Organism: Mus musculus
Source: miEAA, miRPathDB GO Biological process mature

microRNAs (2):
- mmu-miR-142a-5p
- mmu-miR-2861

microRNA set: skeletal muscle organ development
